Organism: Xenopus tropicalis
Source: Gene Ontology annotations
Aspect: biological process
Evidence codes: ISS sequence or structural similarity

Genes annotated directly (1):
- batf (basic leucine zipper transcription factor, ATF-like): acts upstream of or within, ISS

GO term: defense response to protozoan
Reactions triggered in response to the presence of a protozoan that act to protect the cell or organism.
Identifier: GO:0042832
Synonyms: defence response to pathogenic protozoa; defence response to protozoa; defence response to protozoon; defense response to pathogenic protozoa; defense response to protozoa; defense response to protozoon
Parent terms: is a response to protozoan; is a defense response to other organism
